Organism: Homo sapiens
Source: INOH, ConsensusPathDB

Genes (107):
PDE7B, GUCY2D, PNP, NT5C2, HPRT1, ADCY1, ADCY2, NPR1, NME3, NT5C1B-RDH14, NUDT2, NUDT9, PDE4A, NT5C3A, GUCY2F, AMPD1, GDA, ENTPD3, ADSS1, NT5C1B, GUCY1B2, NME4, PDE6A, ATIC, GUCY2C,
NT5E, PDE1B, NT5C, NME2, AMPD2, PFAS, GUCY1B1, GUCY1A1, AK5, ADSL, NME1-NME2, PKM, NPR2, GUCY1A2, PKLR, GART, ADCY4, GUK1, NME1, NT5M, ADCY5, PDE7A, AK1, GMPR, PRPS2,
ADCY7, PAPSS1, ADCY3, PDE4B, PDE1A, ADCY6, NME7, XDH, PDE4C, ENTPD2, PDE9A, PDE3A, PPAT, PDE8A, PDE3B, PAPSS2, PDE6D, PDE6C, AK4, AK2, APRT, NME6, PDE6G, NUDT5, RRM1,
ADCY10, CANT1, ADA, ENTPD4, PDE10A, GMPR2, ADCY8, GMPS, ALLC, IMPDH1, PRPS1L1, AMPD3, ADK, GCH1, PDE8B, ENTPD6, PDE5A, PAICS, ADCY9, PDE2A, ADSS2, NME5, PDE1C, ENTPD1, TYMP,
ENTPD5, RRM2, IMPDH2, PDE6B, PDE6H, ITPA, PDE4D

Pathway: Purine nucleotides nucleosides metabolism
